# regulation of protein metabolic process (GO:0051246)

Organism: Mus musculus
Source: miEAA, GO Annotations indirect mature

microRNAs (60):
mmu-let-7a-5p mmu-let-7b-5p mmu-let-7e-5p mmu-miR-125a-5p mmu-miR-125b-5p mmu-miR-128-3p mmu-miR-133a-3p mmu-miR-136-5p mmu-miR-142a-5p mmu-miR-15a-5p mmu-miR-188-3p mmu-miR-1892 mmu-miR-18a-5p mmu-miR-1941-5p mmu-miR-19b-3p mmu-miR-1a-3p mmu-miR-21a-5p mmu-miR-223-3p mmu-miR-290a-5p mmu-miR-292a-5p mmu-miR-29a-3p mmu-miR-29b-3p mmu-miR-301b-3p mmu-miR-3057-3p mmu-miR-3065-5p
mmu-miR-3090-3p mmu-miR-3090-5p mmu-miR-3103-3p mmu-miR-324-3p mmu-miR-329-3p mmu-miR-340-5p mmu-miR-343 mmu-miR-344d-3p mmu-miR-344e-3p mmu-miR-345-3p mmu-miR-346-3p mmu-miR-3473c mmu-miR-351-5p mmu-miR-362-3p mmu-miR-362-5p mmu-miR-410-3p mmu-miR-466d-5p mmu-miR-466h-5p mmu-miR-466i-3p mmu-miR-466i-5p mmu-miR-466j mmu-miR-466k mmu-miR-466l-5p mmu-miR-466m-5p mmu-miR-466q
mmu-miR-494-3p mmu-miR-511-3p mmu-miR-5120 mmu-miR-582-5p mmu-miR-669f-3p mmu-miR-669m-5p mmu-miR-670-5p mmu-miR-696 mmu-miR-743a-3p mmu-miR-743b-3p
